Organism: Homo sapiens
Source: Harmonizome dataset GO Biological Process Annotations 2015
Set type: biological process

Genes (252):
TESPA1 NRARP CD59 BLM ICOS CD44 TNFSF9 CAMK4 IRF1 SART1 PTPN22 ZP3 ADA PELI1 CD3D BCL10 STAT5A CD24 GATA3 DNAJA3 PTPRC NCK2 SYK SLC46A2 DUSP3
CLC CAV1 HLA-DQA2 CD74 HLA-DRB3 IGF2 ITGAL THY1 PDCD1LG2 ZC3H8 TNFSF11 CBLB PDCD1 SOCS5 AIF1 FYN HLA-DMB CD83 EBI3 LCK CASP3 VSIR ZP4 GLI3 XBP1
PIK3R1 BCL6 ZNHIT1 DPP4 STAT5B ZEB1 GRAP2 JAK3 GPAM TNFSF18 CD2 CD5 YES1 CD3G ITPKB PYCARD CCL5 SOD1 IL4 TNFSF13B ZAP70 RAC1 RARA HLA-DRA BTN2A2
CCL25 CXCL12 DHPS SIRPG PDE5A CD247 PRELID1 GLMN IFNA2 BAD IGF1 IL4R BMP4 LILRB1 GRB2 SOCS6 CLPTM1 MAP3K14 NDFIP1 LAX1 IL6ST MAP3K7 PRKCQ TNFRSF21 FOXN1
LAG3 IFNL1 VNN1 IFNG IL1B CCL2 IL23A CCL28 HSPD1 SFTPD CD209 AP3D1 ZBTB16 LGALS3 IL7 HHLA2 HLA-DPA1 LYN EGR3 CD55 TNFRSF13C VTCN1 PRNP HLA-DQB2 PTPN11
MYB CD300A ADK IFNB1 BTLA CDC42 CD28 RORC PAWR FOXJ1 HLA-DRB5 IL7R CARMIL2 IGFBP2 ASS1 CORO1A DTX1 CARD11 VCAM1 HSPH1 IL23R CD86 LRRC32 PTPN2 HLA-G
IL12B CTNNB1 IL6 TNFRSF14 RC3H1 IDO1 EFNB1 CSK HES1 LGALS8 CD47 IL18 RIPK3 CD276 MLST8 PTPN6 IL27 MALT1 TGFBR2 IL36R CD1D TGFB1 NOD2 IL12RB1 IL2RA
MTOR CEBPB HLA-DRB4 CD3E IL21 RAG1 TNFSF14 PAK1 LAT CD46 SIT1 PIK3CA HLA-E FADD AKT1 MAP3K8 RICTOR PAK2 CD274 SASH3 TNFSF4 IRF4 LGALS1 SOX13 HLA-DQB1
PDPK1 PNP VSIG4 TRAF2 PRKCZ VAV1 CCR2 GLI2 TIPE2 PAK3 IL10 MAPKAP1 IHH NFKBID IL36B TMIGD2 IKZF1 AP3B1 HLA-DOA SPTA1 CD4 CCL21 IL15 HLX RIPK2
TIGIT IL2 HAS2 NKAP SCGB1A1 CTLA4 NCKAP1L CYLD ADAM8 ERBB2 DLG1 ZBTB1 SPINK5 PAG1 TRAF6 CD80 HLA-DRB1 SHH IL12A XCL1 NCK1 ITCH CCL19 FOXP3 SRC
IL20RB HLA-DPB1

Gene list: regulation of leukocyte cell-cell adhesion
Any process that modulates the frequency, rate or extent of leukocyte cell-cell adhesion. (Gene Ontology, GO_1903037)
Link: http://amigo.geneontology.org/amigo/term/GO:1903037
